microRNA set: Rnf225
Species: Mus musculus
Database: miEAA, miRTarBase mature

microRNAs (1):
mmu-miR-187-3p
